# cell division site

Organism: Candida dubliniensis CD36
Source: Gene Ontology annotations
Aspect: cellular component
Evidence codes: IEA electronic annotation

The eventual plane of cell division (also known as cell cleavage or cytokinesis) in a dividing cell. In Eukaryotes, the cleavage apparatus, composed of septin structures and the actomyosin contractile ring, forms along this plane, and the mitotic, or meiotic, spindle is aligned perpendicular to the division plane. In bacteria, the cell division site is generally located at mid-cell and is the site at which the cytoskeletal structure, the Z-ring, assembles.

Genes annotated directly: located in, IEA (57):
PHR2, TPM2, CD36_60210, CD36_73140, SEC14, CDC24, BUD6, RCY1, MSS4, CMD1, RAS1, HOF1, MOB2, DBF2, BMH1, CNA1, SEC6, CD36_05760, SLA2, CD36_22340, CD36_41840, RHO2, SAC6, RHO3, SOG2,
SSO2, HST7, MYO1, CD36_04880, CDC42, PTR22, SEC8, MOB1, DNM1, CNB1, STE11, CBK1, CD36_03260, CD36_32810, MYO5, CDC14, CD36_12670, RGA2, MYO2, GIM5, RTS1, CAS4, SEC10, HRR25, CST20,
CD36_03960, CD36_23140, CD36_80160, GSC1, ARP3, BEM1, RGD1

Further genes annotated to more specific terms (34):
- ACT1 (actin)
- ARC18 (Arc18p)
- ARP2 (actin-related protein 2)
- BNI1 (formin)
- CD36_06270 (uncharacterized protein)
- CD36_32280 (uncharacterized protein)
- CDC10 (septin)
- CDC12 (septin)
- CDC3 (septin)
- CKA1 (casein kinase 2 catalytic subunit)
- COF1 (cofilin)
- CRN1 (Crn1p)
- ENG1 (endo-1,3(4)-beta-glucanase)
- FLC2 (flavin adenine dinucleotide transporter)
- GIN4 (protein kinase)
- IQG1 (Iqg1p)
- KIN2 (serine/threonine protein kinase)
- LRG1 (Lrg1p)
- MKK2 (mitogen-activated protein kinase kinase)
- MLC1 (Mlc1p)
- PFY1 (profilin)
- PKC1 (protein kinase C)
- RHO1 (Rho family GTPase)
- ROM2 (Rho family guanine nucleotide exchange factor)
- RVS161 (amphiphysin-like protein)
- RVS167 (amphiphysin)
- SAC7 (Sac7p)
- SEC2 (guanine nucleotide exchange factor)
- SPC98 (Spc98p)
- SRV2 (adenylate cyclase-binding protein)
- TPD3 (protein phosphatase 2A structural subunit)
- TUB4 (gamma-tubulin)
- XOG1 (glucan 1,3-beta-glucosidase)
- YPT31 (Rab family GTPase)

Identifier: GO:0032153
Synonyms: cell division plane
Parent terms: is a cellular anatomical structure
Child terms with annotated genes: equatorial microtubule organizing center (3); division septum (20); actomyosin contractile ring (26); medial cortex (28); cleavage furrow (6); cleavage apparatus septin structure (3); medial membrane band (1)
